Gene list: Oncocytic Neoplasm
Species: Homo sapiens
Database: Enrichr library DisGeNET
Set type: genes associated with a disease
Resource: https://www.disgenet.org

Genes (57):
- SLC2A1 (solute carrier family 2 member 1)
- POMC (proopiomelanocortin)
- CDH1 (cadherin 1)
- MIR210 (microRNA 210)
- XRCC1 (X-ray repair cross complementing 1)
- DES (desmin)
- ESR1 (estrogen receptor 1)
- CD9 (CD9 molecule)
- HYAL4 (hyaluronidase 4)
- MIR200B (microRNA 200b)
- CLDN7 (claudin 7)
- MIR21 (microRNA 21)
- TMPRSS13 (transmembrane serine protease 13)
- SLC2A4 (solute carrier family 2 member 4)
- MIR221 (microRNA 221)
- ABCB1 (ATP binding cassette subfamily B member 1)
- BRAF (B-Raf proto-oncogene, serine/threonine kinase)
- DERL1 (derlin 1)
- CD82 (CD82 molecule)
- HMMR (hyaluronan mediated motility receptor)
- PRL (prolactin)
- PAX2 (paired box 2)
- GAS6 (growth arrest specific 6)
- MIR155 (microRNA 155)
- VHL (von Hippel-Lindau tumor suppressor)
- LMLN (leishmanolysin like peptidase)
- TFEB (transcription factor EB)
- CD44 (CD44 molecule (IN blood group))
- FLCN (folliculin)
- BHD
- MITF (melanocyte inducing transcription factor)
- ZFP42 (ZFP42 zinc finger protein)
- KLK7 (kallikrein related peptidase 7)
- MST1 (macrophage stimulating 1)
- SCG3 (secretogranin III)
- AMACR (alpha-methylacyl-CoA racemase)
- PRKCA (protein kinase C alpha)
- MSMB (microseminoprotein beta)
- MIR200C (microRNA 200c)
- MCM2 (minichromosome maintenance complex component 2)
- SLC25A5 (solute carrier family 25 member 5)
- MAL2 (mal, T cell differentiation protein 2)
- TBC1D9 (TBC1 domain family member 9)
- MIR141 (microRNA 141)
- TP53 (tumor protein p53)
- KIT (KIT proto-oncogene, receptor tyrosine kinase)
- KRT7 (keratin 7)
- RASSF1 (Ras association domain family member 1)
- BRD2 (bromodomain containing 2)
- S100A1 (S100 calcium binding protein A1)
- SLC2A2 (solute carrier family 2 member 2)
- NR3C1 (nuclear receptor subfamily 3 group C member 1)
- VCAM1 (vascular cell adhesion molecule 1)
- MIR139 (microRNA 139)
- PTGS2 (prostaglandin-endoperoxide synthase 2)
- REXO1 (RNA exonuclease 1 homolog)
- CLDN8 (claudin 8)
